# regulation of cell division (GO:0051302)

Organism: Drosophila melanogaster
Source: FlyEnrichr library GO Biological Process 2018
Set type: genes annotated to a Gene Ontology biological process

Genes (25):
loco klu fbl Brca2 chinmo Blm numb pico CG17493 Mgtor rumi aurA dco jumu CG31802 Arv1 scra CHES-1-like cindr Mrtf tum aurB insc sti Gmd
